microRNA set: GO0060510 type ii pneumocyte differentiation
Species: Mus musculus
Database: miEAA, miRWalk GO mature

microRNAs (9):
mmu-miR-124-3p, mmu-miR-30e-5p, mmu-miR-362-5p, mmu-miR-15a-5p, mmu-miR-223-3p, mmu-miR-31-5p, mmu-miR-181a-5p, mmu-miR-1a-3p, mmu-miR-136-5p
